# 15930281-Table1

Organism: Homo sapiens
Source: Harmonizome dataset GeneSigDB Published Gene Signatures
Set type: PubMedID
Association: gene-PubMedID associations by PubMedID of publication reporting gene signature
Measurement: association by data aggregation

Genes (88):
- ME1 (malic enzyme 1)
- CES1 (carboxylesterase 1)
- CAV1 (caveolin 1)
- IL1RAP (interleukin 1 receptor accessory protein)
- RCOR1 (REST corepressor 1)
- OLFM1 (olfactomedin 1)
- NPTXR (neuronal pentraxin receptor)
- FADS1 (fatty acid desaturase 1)
- FOS (Fos proto-oncogene, AP-1 transcription factor subunit)
- PSEN1 (presenilin 1)
- XPNPEP1 (X-prolyl aminopeptidase 1)
- STEAP1 (STEAP family member 1)
- WNT5A (Wnt family member 5A)
- UAP1 (UDP-N-acetylglucosamine pyrophosphorylase 1)
- HLA-E (major histocompatibility complex, class I, E)
- DPYSL2 (dihydropyrimidinase like 2)
- CEBPB (CCAAT enhancer binding protein beta)
- SMARCC1 (SWI/SNF related BAF chromatin remodeling complex subunit C1)
- CD1E (CD1e molecule)
- GUSBP3 (GUSB pseudogene 3)
- WDR47 (WD repeat domain 47)
- CSPG5 (chondroitin sulfate proteoglycan 5)
- UBXN7 (UBX domain protein 7)
- CSRP1 (cysteine and glycine rich protein 1)
- CSNK1E (casein kinase 1 epsilon)
- RAP1GAP (RAP1 GTPase activating protein)
- STAT6 (signal transducer and activator of transcription 6)
- MYO10 (myosin X)
- ST6GAL1 (ST6 beta-galactoside alpha-2,6-sialyltransferase 1)
- ATF5 (activating transcription factor 5)
- VWA5A (von Willebrand factor A domain containing 5A)
- CRIP2 (cysteine rich protein 2)
- CCK (cholecystokinin)
- GRK5 (G protein-coupled receptor kinase 5)
- SLC1A4 (solute carrier family 1 member 4)
- ATP1A1 (ATPase Na+/K+ transporting subunit alpha 1)
- PRKCB (protein kinase C beta)
- HIPK1 (homeodomain interacting protein kinase 1)
- GABARAPL1 (GABA type A receptor associated protein like 1)
- KDSR (3-ketodihydrosphingosine reductase)
- GPSM3 (G protein signaling modulator 3)
- PFKP (phosphofructokinase, platelet)
- RNF113A (ring finger protein 113A)
- TRIM2 (tripartite motif containing 2)
- CDK14 (cyclin dependent kinase 14)
- CAV2 (caveolin 2)
- CD79A (CD79a molecule)
- SLC17A7 (solute carrier family 17 member 7)
- KYAT1 (kynurenine aminotransferase 1)
- DAPK1 (death associated protein kinase 1)
- RHOH (ras homolog family member H)
- IFITM1 (interferon induced transmembrane protein 1)
- SYT1 (synaptotagmin 1)
- ARHGEF1 (Rho guanine nucleotide exchange factor 1)
- STARD13 (StAR related lipid transfer domain containing 13)
- GLG1 (golgi glycoprotein 1)
- CD99 (CD99 molecule (Xg blood group))
- IGFBP4 (insulin like growth factor binding protein 4)
- PPFIA3 (PPFI scaffold protein A3)
- NELL2 (neural EGFL like 2)
- EGR2 (early growth response 2)
- SEL1L3 (SEL1L family member 3)
- GYG2 (glycogenin 2)
- SIRPA (signal regulatory protein alpha)
- CHN2 (chimerin 2)
- HOXD9 (homeobox D9)
- G0S2 (G0/G1 switch 2)
- RUNX3 (RUNX family transcription factor 3)
- FCGRT (Fc gamma receptor and transporter)
- LY96 (lymphocyte antigen 96)
- MAN2A2 (mannosidase alpha class 2A member 2)
- ID2 (inhibitor of DNA binding 2)
- MYC (MYC proto-oncogene, bHLH transcription factor)
- SORD (sorbitol dehydrogenase)
- CDH11 (cadherin 11)
- CITED2 (Cbp/p300 interacting transactivator with ED-rich tail 2)
- GLCE (glucuronic acid epimerase)
- IPO13 (importin 13)
- JAK1 (Janus kinase 1)
- MSX1 (msh homeobox 1)
- CCND1 (cyclin D1)
- ZDHHC3 (zDHHC palmitoyltransferase 3)
- HES1 (hes family bHLH transcription factor 1)
- MAPT (microtubule associated protein tau)
- ADO (2-aminoethanethiol dioxygenase)
- SH2B3 (SH2B adaptor protein 3)
- FNBP1 (formin binding protein 1)
- AK4P3 (adenylate kinase 4 pseudogene 3)

Study: PMID:15930281
Link: http://genesigdb.org/genesigdb/signaturedetail.jsp?signatureId=15930281-Table1
